Organism: Mus musculus
Source: Gene Ontology annotations
Aspect: biological process
Evidence codes: IEA electronic annotation; ISO sequence orthology

Genes annotated directly (4):
- Cftr (CF transmembrane conductance regulator): involved in, ISO
- Dnmt1 (DNA methyltransferase 1): involved in, IEA; ISO
- Igf1 (insulin-like growth factor 1): involved in, IEA; ISO
- Slc7a5 (solute carrier family 7 (cationic amino acid transporter, y+ system), member 5): involved in, ISO; IEA

GO term: negative regulation of vascular associated smooth muscle cell apoptotic process
Any process that stops, prevents or reduces the frequency, rate or extent of vascular associated smooth muscle cell apoptotic process.
Identifier: GO:1905460
Synonyms: down regulation of vascular associated smooth muscle cell apoptotic process; down regulation of vascular smooth muscle cell apoptotic process; down regulation of VSMC apoptotic process; down-regulation of vascular associated smooth muscle cell apoptotic process; down-regulation of vascular smooth muscle cell apoptotic process; down-regulation of VSMC apoptotic process
Parent terms: is a negative regulation of smooth muscle cell apoptotic process; is a regulation of vascular associated smooth muscle cell apoptotic process
Regulates: negatively regulates vascular associated smooth muscle cell apoptotic process
